Organism: Caenorhabditis elegans
Source: Gene Ontology annotations
Aspect: molecular function
Evidence codes: IBA biological aspect of ancestor; IEA electronic annotation; ISS sequence or structural similarity

Genes annotated directly (3):
- ego-1: enables, IEA; IBA
- rrf-2: enables, IEA; IBA; ISS PMID:10704412
- rrf-3: enables, IEA; IBA

GO term: RNA-directed RNA polymerase activity
Catalysis of the reaction: nucleoside triphosphate + RNA(n) = diphosphate + RNA(n+1); uses an RNA template, i.e. the catalysis of RNA-template-directed extension of the 3'-end of an RNA strand by one nucleotide at a time.
Identifier: GO:0003968
Synonyms: RdRP activity; RNA nucleotidyltransferase (RNA-directed) activity; RNA-dependent RNA polymerase activity; RNA-dependent RNA replicase activity; RNA-directed 5'-3' RNA polymerase activity
Parent terms: is a 5'-3' RNA polymerase activity
